negative regulation of mesenchymal cell proliferation involved in lung development
Sus scrofa, Gene Ontology annotations

Any process that stops, prevents or reduces the frequency, rate or extent of mesenchymal cell proliferation involved in lung development.

Identifier: GO:2000791
Parent terms: is a negative regulation of developmental process; is a negative regulation of multicellular organismal process; is a negative regulation of mesenchymal cell proliferation
Regulates: negatively regulates mesenchymal cell proliferation involved in lung development
Aspect: biological process
Evidence codes: IEA electronic annotation

Genes annotated directly (1):
- NFIB (nuclear factor I B): involved in, IEA
